Organism: Mus musculus
Source: CellMarker 2.0
Tissue: Spleen
Condition: normal

Marker genes (1):
- Ptprc (protein tyrosine phosphatase receptor type C): reported as B220; experiment (PMID 35189575)

Cell type: MZ B cell, Spleen
Cell Ontology: CL:0000845
Papers: The impact of hypoxia on B cells in COVID-19. EBioMedicine 2022 (PMID 35189575)
